Organism: Caenorhabditis elegans
Source: WormBase phenotype annotations

Genes whose perturbation gives this phenotype (97):
- rps-8 (Small ribosomal subunit protein eS8): (RNAi) WBPaper00038381
- puf-3 (PUM-HD domain-containing protein): (RNAi) WBPaper00038381
- rps-27A (Ubiquitin-like protein 1): (RNAi) WBPaper00038381
- nola-3 (Putative H/ACA ribonucleoprotein complex subunit 3): (RNAi) WBPaper00027740
- C25A1.16 (uncharacterized protein): (RNAi) WBPaper00027740
- C03H5.10 (ncRNA): (RNAi) WBPaper00038381
- eef-1A.1 (Elongation factor 1-alpha): (RNAi) WBPaper00038381
- chs-1 (Chitin synthase chs-1): (RNAi) WBPaper00038381
- rps-9 (Small ribosomal subunit protein uS4): (RNAi) WBPaper00038381
- F58D2.2 (VWFD domain-containing protein): (allele) WBPaper00040175
- rps-3A (Small ribosomal subunit protein eS1): (RNAi) WBPaper00038381
- rpl-15 (Large ribosomal subunit protein eL15): (RNAi) WBPaper00038381
- mup-4 (Transmembrane matrix receptor MUP-4): (RNAi) WBPaper00038381
- mom-1 (Protein-serine O-palmitoleoyltransferase porcupine): (allele) WBPaper00002871
- act-4 (Actin;Actin-4): (RNAi) WBPaper00038381
- pcyt-1 (Putative choline-phosphate cytidylyltransferase;choline-phosphate cytidylyltransferase): (RNAi) WBPaper00027740
- efl-1 (E2F/DP family winged-helix DNA-binding domain-containing protein): (RNAi) WBPaper00029005
- mcd-1 (Modifier of cell death): (RNAi) WBPaper00029005
- rbx-1 (RING-box protein 1): (RNAi) WBPaper00038381
- exos-3 (Exosome complex component RRP40): (RNAi) WBPaper00027740
- lpin-1 (LNS2/PITP domain-containing protein): (RNAi) WBPaper00038381
- rho-1 (Ras-like GTP-binding protein rhoA): (RNAi) WBPaper00038381
- fath-1 (Fatty acid 2-hydroxylase): (RNAi) WBPaper00027740
- dnj-11 (DnaJ homolog subfamily C member 2): (allele) WBPaper00031670; (RNAi) WBPaper00031670
- inx-9 (Innexin): (RNAi) WBPaper00038381
- ect-2 (Protein ECT2): (RNAi) WBPaper00038381
- ctps-1 (CTP synthase): (RNAi) WBPaper00038381
- tbg-1 (Tubulin gamma chain): (RNAi) WBPaper00038381
- K11H12.13 (ncRNA): (RNAi) WBPaper00038381
- rps-26 (Small ribosomal subunit protein eS26): (RNAi) WBPaper00038381
- trcs-2 (TRansport of membrane to Cell Surface): (RNAi) WBPaper00038381
- ubq-2 (Ubiquitin): (RNAi) WBPaper00038381
- eif-2beta (Eukaryotic translation initiation factor 2 subunit 2): (RNAi) WBPaper00038381
- hsp-1 (Heat shock protein hsp-1): (RNAi) WBPaper00038381
- fem-3 (Sex-determination protein fem-3): (allele) WBPaper00035521
- pbs-2 (Proteasome subunit beta): (RNAi) WBPaper00038381
- F28C6.11 (ncRNA): (RNAi) WBPaper00038381
- mab-5 (Homeobox protein mab-5): (allele) WBPaper00000913
- csn-6 (COP9 signalosome complex subunit 6): (RNAi) WBPaper00038381
- ced-3 (Cell death protein 3 subunit p17): (allele) WBPaper00005978; (allele) WBPaper00040175; (allele) WBPaper00044144; 2 more
- arf-1 (ADP-ribosylation factor 1-like 2): (RNAi) WBPaper00038381
- inx-14 (Innexin-14): (RNAi) WBPaper00038381
- rps-19 (Small ribosomal subunit protein eS19): (RNAi) WBPaper00038381
- snr-5 (putative small nuclear ribonucleoprotein F): (RNAi) WBPaper00038381
- rpl-10a (Large ribosomal subunit protein uL1): (RNAi) WBPaper00038381
- rpl-26 (Large ribosomal subunit protein uL24): (RNAi) WBPaper00038381
- lsm-5 (U6 snRNA-associated Sm-like protein LSm5): (RNAi) WBPaper00038381
- gadr-1 (pseudo): (allele) WBPaper00040175
- ostb-1 (Dolichyl-diphosphooligosaccharide--protein glycosyltransferase 48 kDa subunit): (RNAi) WBPaper00038381
- H06I04.8 (ncRNA): (RNAi) WBPaper00038381
- K11H12.12 (ncRNA): (RNAi) WBPaper00038381
- nmy-2 (Myosin-11): (RNAi) WBPaper00038381
- lin-35 (Retinoblastoma-like protein homolog lin-35): (RNAi) WBPaper00029005
- F58D2.5 (Macro domain-containing protein): (allele) WBPaper00040175
- rpl-31 (Large ribosomal subunit protein eL31): (RNAi) WBPaper00038381
- Y48G8AL.7 (Origin recognition complex subunit 6): (RNAi) WBPaper00038381
- hlh-2 (Helix-loop-helix protein hlh-2): (allele) WB:WBVar00250733; (RNAi) WBPaper00006120
- F43G9.19 (ncRNA): (allele) WBPaper00031670
- rpl-12 (Large ribosomal subunit protein uL11): (RNAi) WBPaper00038381
- ZC434.4 (Ribosomal RNA-processing protein 7 homolog): (RNAi) WBPaper00038381
- vps-4 (vesicle-fusing ATPase): (RNAi) WBPaper00038381
- eif-3.C (Eukaryotic translation initiation factor 3 subunit C): (RNAi) WBPaper00038381
- sex-1 (Steroid hormone receptor family member cnr14): (RNAi) WBPaper00027740
- ccnk-1 (Cyclin-like domain-containing protein): (RNAi) WBPaper00027740
- snr-7 (putative small nuclear ribonucleoprotein G): (RNAi) WBPaper00038381
- F58D2.4 (uncharacterized protein): (allele) WBPaper00040175
- fasn-1 (Fatty acid synthase): (RNAi) WBPaper00038381
- F28D1.13 (ncRNA): (RNAi) WBPaper00038381
- inx-8 (Innexin-8): (RNAi) WBPaper00038381
- rpl-17 (Large ribosomal subunit protein uL22): (RNAi) WBPaper00038381
- tra-2 (Sex-determining transformer protein 2): (allele) WBPaper00035521
- ces-1 (C2H2-type domain-containing protein): (allele) WBPaper00031670
- noca-1 (Non-centrosomal microtubule array protein 1): (RNAi) WBPaper00038381
- ina-1 (Integrin alpha ina-1): (RNAi) WBPaper00027740
- ced-4 (Cell death protein 4): (allele) WBPaper00040175; (RNAi) WBPaper00044732
- rps-7 (Small ribosomal subunit protein eS7): (RNAi) WBPaper00038381
- rps-5 (Small ribosomal subunit protein uS7): (RNAi) WBPaper00038381
- egl-1 (Programmed cell death activator egl-1): (allele) WBPaper00031670
- rpl-19 (Large ribosomal subunit protein eL19): (RNAi) WBPaper00038381
- hlh-3 (Helix-loop-helix protein 3): (RNAi) WBPaper00006120
- C48D1.1 (Zer-1-like leucine-rich repeats region domain-containing protein): (allele) WBPaper00040175
- F43G9.14 (ncRNA): (allele) WBPaper00031670
- trcs-1 (Alpha/beta hydrolase fold-3 domain-containing protein): (RNAi) WBPaper00038381
- vha-11 (V-type proton ATPase subunit C): (RNAi) WBPaper00038381
- cdc-25.1 (M-phase inducer phosphatase cdc-25.1): (RNAi) WBPaper00038381
- rps-23 (Small ribosomal subunit protein uS12): (RNAi) WBPaper00038381
- rps-10 (Plectin/eS10 N-terminal domain-containing protein): (RNAi) WBPaper00038381
- ces-2 (Transcription factor ces-2): (allele) WBPaper00031670
- H06I04.9 (ncRNA): (RNAi) WBPaper00038381
- mog-5 (putative pre-mRNA-splicing factor ATP-dependent RNA helicase mog-5): (RNAi) WBPaper00038381
- pars-1 (proline--tRNA ligase): (RNAi) WBPaper00038381
- atm-1 (Serine/threonine-protein kinase ATM): (RNAi) WBPaper00027740
- C48D1.12 (ncRNA): (allele) WBPaper00040175
- 21ur-12992 (ncRNA): (allele) WBPaper00040175
- eif-3.I (Eukaryotic translation initiation factor 3 subunit I;Serine-threonine kinase receptor-associated protein): (RNAi) WBPaper00038381
- rps-6 (Small ribosomal subunit protein eS6): (RNAi) WBPaper00038381
- rpl-39 (Large ribosomal subunit protein eL39): (RNAi) WBPaper00038381

Phenotype: apoptosis fails to occur
Cells do not undergo the form of programmed cell death characterized by rounding-up of the cell, retraction of pseudopodes, reduction of cellular volume (pyknosis), chromatin condensation, nuclear fragmentation (karyorrhexis), classically little or no ultrastructural modifications of cytoplasmic organelles, plasma membrane blebbing (but maintenance of its integrity until the final stages of the process) and engulfment by resident phagocytes.
Identifier: WBPhenotype:0000184
Parent terms: is a apoptosis reduced
